E2FA
Arabidopsis thaliana, UniBind robust binding sites

Method: ChIP-seq peaks with a well-placed motif match, within 1000 bases of a transcription start site

Genes with a site, most supported first (628):
AT1G02670, AT1G03590, PSB27, PSAT1, BARD1, CTF18, AT1G05120, chr31, AT1G05950, AT1G04507, AT1G04513, AT1G07270, GONST2, MAC5A, PCNA1, HAI2, LIG1, ADT6, BIP3, RBOHB, AT1G09440, Haspin, SUT4, AT1G10385, AT1G10490,
AT1G10780, PHR1, PP2AA3, AHP2, AT1G15250, AT1G15260, AT1G15650, CENP-C, AT1G05177, AT1G18090, AT1G18270, AT1G18280, AT1G19373, AT1G19376, AT1G19380, AT1G19650, AT1G19880, AT1G05563, AT1G20691, HMGB2, HMGB3, AT1G20720, AT1G20750, AT1G20760, EMB1968,
LYM1, GH9B6, AT1G26330, ORC6, AT1G29630, AT1G30630, AT1G30640, AT1G30680, OSB4, TO2, LBD4, AT1G31760, AT1G06457, AT1G06463, AT1G06467, AT-IE, AT1G31870, GRF11, AT1G34770, AT1G35510, FANCM, MCM2, RAP2.1, AT1G07493, AT1G48580,
AT1G49225, AT1G49952, AT1G51055, HTA10, bHLH115, AT1G52565, AT1G52640, AT1G52650, MUM4, AT1G54290, AT1G54300, AT1G55915, AT1G57770, AT1G63660, CYP86A7, MDAR6, AT1G65110, AT1G65130, AT1G65140, FAS1, AT1G66620, MIR163, LIG6, AT1G66810, AT1G66820,
EMB2813, POLA2, AT1G67635, AT1G08977, AT1G69760, AT1G71460, AT1G71470, HGPT, AT1G71760, AT1G09307, JAZ6, AT1G74088, AT1G74929, ORA47, AT1G75150, AT1G75160, MEI1, RFC3, AT1G77600, AT1G09737, AT1G77620, LYM3, UGT85A4, AT1G78280, AT1G78640,
POLD3, AT1G78760, APC6, BRG2, PGK, FTSH12, AT1G79950, AT1G80550, AT1G80555, IMD2, CMT1, APG2, ORC4, AT2G03895, AT2G01720, CPSF73-II, AT2G02061, ETL1, AT2G04185, UTR1, AT2G03260, AT2G03380, MGT3, AT2G03630, AT2G04535,
RNEE/G, AT2G06025, AT2G06040, MCM5, MCM4, MSI2, ERD7, AT2G17845, MCM10, SYTA, GRP7, AT2G21670, AT2G21680, RNR1, SKIP6, AT2G21960, EME1B, AT2G24970, AT2G25450, FRS3, TIL2, AT2G27650, PCNA2, MAC5B, CDT1A,
AT2G33685, AT2G33690, PP2CG1, ABI5, AT2G36280, NF-YB8, AGD7, ORC2, AT2G08900, AT2G08905, AT2G37960, AT2G08960, DREB19, AT2G38350, AT2G38710, MAP65-5, AT2G39860, AT2G39865, AT2G39870, ETG1, AT2G41190, GPT, AT2G41515, TPR15, AT2G41830,
POLD2, AT2G42130, AT2G42770, AT2G42780, AT2G09475, AT2G44500, AT2G44580, DAD1, RAD51C, AT2G46308, CRF5, AT2G09770, ASY3, AT2G47200, AT2G47210, NAC044, AT3G02330, AT3G02335, AT3G02340, AT3G02810, AT3G02820, SKOR, DAN1, AT3G05610, AT3G05620,
AT3G05625, RECQI1, AT3G06340, GATA15, AT3G07580, AT3G07590, AT3G08810, MYB1, APX2, MCM8, AT3G09670, UNE9, GYRA, AT3G02435, AT3G02445, CYCB1;3, AT3G11850, AT3G11860, ANT1, RABA4D, AT3G12170, AT3G12260, PRMT3, RBR1, AT3G12290,
PSF2, AT3G12540, RRP45a, AT3G14075, LSM1B, AT3G02985, GGPS3, AT3G14740, AT3G14890, AT3G15260, AT3G15520, AT3G16310, CDC27a, AT3G17030, EMB2786, AT3G17340, XPL1, MYB4R1, AT3G03635, AT3G18170, AT3G18500, TSK, RLK902, AT3G03775, AT3G19274,
AT3G19480, HAT3.1, ARC5, MSH5, AT3G20490, AT3G03975, OCT4, HTA13, AT3G21475, AT3G21480, ABCI12, CFM3A, AT3G23700, Tic22-III, AT3G23740, AT3G24000, MSH7, MBF1C, UBC37, AT3G26616, ERF1-3, TSO2, AT3G27110, AT3G27120, AT3G27630,
AT3G27640, AT3G05495, AT3G28370, AT3G05995, AT3G42660, AT3G45040, AT3G45050, AT3G07605, DUT1, AT3G46950, AT3G48210, AT3G48380, AT3G07965, AT3G48490, PDE312, AT3G48540, AT3G48980, AT3G49055, EMB2261, RID3, ARLA1C, KICP-02, AT3G50380, AT3G50420, AT3G50430,
AT3G50685, AT3G51265, AT3G51270, AT3G52110, GR1, AT3G52620, AT3G52630, NF-YB10, AT3G53342, PPa4, ABCF4, FBL17, ATVPS33, MRH2, AT3G55780, AT3G56250, AT3G56320, AT3G56330, AT3G08685, AT3G56480, HIT3, AT3G56550, NAC065, AT3G56810, U2.4,
UBA2A, AT3G56870, AT3G08785, PSRP5, AT3G56920, BPG2, PrfB3, OTP84, AT3G57440, UVI4-LIKE, AT3G58690, PAO3, GSL11, AT3G09195, AT3G59190, AT3G59200, AT3G59270, GUN4, GCN2, AT3G59540, SYN3, AT3G60660, AT3G61100, AT3G61105, RS27A,
BAP1, AT3G61750, AT3G61755, AT3G61800, AT3G62499, AT3G62500, APG3, AT3G62920, TBL26, PIPK10, AT4G01200, AT4G01270, BPS3, STP7, AT4G02055, PRL, MSH6, AT4G02110, PMS1, AT4G02465, PMP22, AT4G04480, AT4G10950, GPX6, AT4G12540,
ORC1B, AT4G12640, PTAC5, COP9, AT4G14120, AT4G14310, AT4G14315, CFM3B, AT4G14520, ORC1A, AT4G14805, AT4G14810, AT4G14900, AT4G14970, AT4G15070, AT4G15885, AT4G15890, AT4G16141, NRPB9B, AT4G16970, AT4G16980, AT4G17100, MSH4, G3Pp4, AT4G17560,
SNI1, AT4G18500, AT4G18501, AT4G18740, DOT4, NRAMP5, AT4G18950, AT4G19570, AT4G06900, AT4G19590, PTAC9, AT4G20325, BRCA1, AT4G21300, KT2/3, AT4G07055, AT4G07060, ACR7, AT4G22840, AT4G22850, ESP, LACS4, AT4G23860, AT4G24930, UMAMIT16-psi,
AT4G25070, MSH3, AT4G25550, AT4G26020, RPS2, AT4G26960, AT4G26965, HTA2, AT4G07865, AT4G27510, GTG2, UBC9, AT4G28020, AT4G28310, PSB28, AT4G30650, QWRF8, AT4G31010, CTF7, AT4G33700, MSI3, AT4G35750, FBS4, AT4G09305, AT4G36660,
AT4G37510, AT4G39240, AT4G39380, AT4G39780, BRCA2B, AT5G02220, HSC70-1, AT5G02520, PRR7, AT5G02815, RHL2, CYP77A9, AT5G05240, AT5G05670, MOS7, AT5G06580, AT5G06590, CYP712A2, ATJ6, AT5G07380, RPA70B, STRS2, MGT7, AT5G10110, ASN3,
GRF6, AT5G10455, AT5G10460, AT5G01825, KNAT4, MED19A, AT5G12920, CLE40, ABAP1, AT5G14020, AT5G14030, AT5G14550, AT5G14560, MIR398c, CRS1, AT5G16680, ORC3, AT5G19070, AT5G02945, AT5G02955, AT5G19920, IPT9, emb1379, AT5G21378, NdhU,
AT5G21940, DPB2, RAD5, AT5G22760, AT5G22794, AT5G22930, HMGB6, AT5G24000, ATXR6, AT5G24340, BIN4, AT5G24640, AT5G24760, AT5G03945, AT5G25240, AT5G25580, AT5G25790, RLP52, AT5G26680, ALY1, RECQSIM, EMB2775, AT5G28500, AT5G35753, SOS4,
ASF1B, AT5G38830, EMB2744, AT5G06065, AT5G40460, MIR5659, AT5G40945, RPL27, GDPD2, AT5G41870, POLA3, CYCA3;1, NF-YC13, AT5G43530, MCM6, BGLU13, OSB3, AT5G46105, APE2, MCM3, AT5G47400, AT5G47510, AtSPO22, sks3, SLD5,
AT5G49100, AT5G49110, GATA16, AT5G50340, AT5G50930, EXL3, ATIM, PKP-BETA1, AT5G52950, AT5G52960, PDC2, AT5G54970, TOP1ALPHA, HAG2, AT5G56745, AT5G57040, ABI2, ROS3, PHOT2, AT5G58330, AT5G58340, AT5G58610, PSY1, AT5G58660, DDB2,
cPT4, AT5G59020, AT5G59690, HTA6, AT5G59900, HTB4, RPA70D, EXO70E2, MIM, AT5G61470, RMI1, AT5G63550, ARI15, DGK2, CHR24, AT5G63960, AT5G64590, FAS2, DPE1, ACX2, AT5G65120, HTR11, AT5G65360, AT5G65370, CHR1,
AT5G67090, ICU2, PUB49
